Oligodendrocyte Specification and differentiation(including remyelination) leading to Myelin Components for CNS
Homo sapiens, miEAA, miRPathDB WikiPathways mature

microRNAs (13):
hsa-let-7i-5p hsa-miR-223-3p hsa-miR-4711-3p hsa-miR-181c-3p hsa-miR-132-3p hsa-miR-140-5p hsa-miR-6818-5p hsa-miR-199a-3p hsa-miR-223-5p hsa-miR-147a hsa-miR-199a-5p hsa-miR-1-3p hsa-miR-6867-5p
